Organism: Homo sapiens
Source: Enrichr library lncHUB lncRNA Co-Expression
Set type: genes whose expression correlates most with the named gene across public RNA-seq samples
Resource: https://amp.pharm.mssm.edu/lnchub/

Genes (100):
ADD2 ADGRB3 AGPAT4 AP3B2 APBA2 APBB1 ARHGEF9 ARL10 ASB1 ASTN1 ATCAY BEND6 BRSK1 C14orf132 CCDC144NL CCDC88A CDK5R1 CLASP2 CLCN6 CLIP3 CNRIP1 CRMP1 CSRNP3 DCHS2 DENND5B
DLG4 DNAJC18 DNM3 DPF1 DPP6 DPYSL4 EFR3B FAM219A FAT3 FBXO10 FMN2 FSD1 GDI1 GNAO1 GPR162 GPR173 H2BC14 HABP4 JPH4 KIF1A KIF3A KIF3C KLC1 LHFPL4 LLGL1
LRRC4B LSAMP MAP1A MAP1B MAP4K4 MAST1 MLLT11 MMP16 MPP2 MPRIP MTX3 NACAD NALCN NAP1L3 NCAM1 NLGN2 NOVA2 OR8B4 OR8B8 PAFAH1B1 PDZD4 PIANP PNMA1 PNMA8C POU6F1
RNF112 RNF216 RUSC2 SACS SCAMP5 SEPTIN3 SGTB SLC9A6 SNAP91 SNTG1 SV2A SYT11 TEX47 TMOD2 TNPO2 TOP3A TRO TSPYL4 ULK2 UNC13A USP11 USP22 ZFHX4 ZNF286A ZNF287

Set: LINC02693
